GeneRIF Biological Term Annotations
Organism: Homo sapiens
Source: Harmonizome
Statements describing functions of genes distilled from biomedical publications

## melanocytespecific
Genes: BRAF, MC1R, TYRP1

## rs693
Genes: APOB, CETP

## forskolininduced
Genes: CNR2, CXCL12, WNT3A

## abetabinding
Genes: APOE, APP, HSD17B10, LRPAP1

## triad1mediated
Genes: ARIH2, MDM2

## ser703phosphorylation
Genes: ERBB2, SLC4A7, SLC9A1

## n1smase
Genes: F3, SMPD1, SMPD2

## autophagydeficient
Genes: ERBB2, OFD1

## ighccnd1
Genes: BCL6, CCND1, IGH, JAK2

## jip4
Genes: ARF6, EXOC4, MAP2K4, MAPK14, SPAG9

## ladder
Genes: CASP6, CASP7

## wmh
Genes: APOE, BDNF, COMT

## cpgoligodeoxynucleotides
Genes: MMP2, TLR9

## hrrp4p
Genes: EXOSC2, EXOSC4

## gsk3trap150
Genes: PTPRC, SFPQ

## laborassociated
Genes: GJA1, NONO, PGR

## hha
Genes: APOB, APOE

## monoesters
Genes: FAR1, FAR2

## propionylcoa
Genes: PCCA, PCCB

## mcf7tamr
Genes: DUSP1, DUSP4

## tiparp
TCDD-inducible poly(ADP-ribose) polymerase. This gene encodes a member of the poly(ADP-ribose) polymerase superfamily. Studies of the mouse ortholog have shown that the encoded protein catalyzes histone poly(ADP-ribosyl)ation and may be involved in T-cell function. Alternative splicing results in multiple transcript variants. [provided by RefSeq, May 2010] (NCBI Entrez Gene Database, 25976)
Genes: AHR, AHRR, PARP12, TIPARP, ZC3HAV1

## heterogeneities
Genes: ALDH7A1, TTR

## parvalbumin
Genes: CALB1, CALB2, GAD1, NRG1, PVALB, TH

## homoldcontaining
Genes: DDB1, RECQL

## tle4
transducin-like enhancer of split 4.  (NCBI Entrez Gene Database, 7091)
Genes: RUNX1T1, TLE1, TLE4

## gfoger
Genes: ITGA11, ITGB1

## hv1
Genes: CYBB, HVCN1

## tfiie
Genes: CDK7, GTF2E1, GTF2E2

## puerperium
Genes: ADAMTS13, F2, F5, F8, VWF

## igfiiigfir
Genes: IGF1R, IGF2

